GO term: regulation of mitochondrion organization
Species: Macaca mulatta
Database: Gene Ontology annotations
Description: Any process that modulates the frequency, rate or extent of a process involved in the formation, arrangement of constituent parts, or disassembly of a mitochondrion.
Identifier: GO:0010821
Synonyms: regulation of mitochondrion organisation
Parent terms: is a regulation of organelle organization
Regulates: regulates mitochondrion organization
Child terms with annotated genes: regulation of mitochondrial fusion (10); regulation of mitochondrial fission (17); regulation of release of cytochrome c from mitochondria (33); regulation of mitochondrial outer membrane permeabilization involved in apoptotic signaling pathway (12); positive regulation of mitochondrial DNA metabolic process (1); regulation of cristae formation (4)
Aspect: biological process
Evidence codes: IBA biological aspect of ancestor; IEA electronic annotation

Genes annotated directly (1):
- ATP13A2 (ATPase cation transporting 13A2): involved in, IEA; IBA

Genes annotated directly: involved in, IEA (18):
AKT3, DNM1L, EP300, GOLPH3, MIEF2, MUL1, OPA1, PARL, PINK1, PRKN, PRMT6, RAP1GDS1, RHOT1, RHOT2, SIRT7, SLC30A9, STOX1, TMX2

Further genes annotated to more specific terms (62):
- ACAA2 (acetyl-CoA acyltransferase 2)
- ADCK1 (aarF domain containing kinase 1)
- AKT1 (AKT serine/threonine kinase 1)
- AURKA (aurora kinase A)
- BAD (BCL2 associated agonist of cell death)
- BAX (BCL2 associated X, apoptosis regulator)
- BBC3 (BCL2 binding component 3)
- BCL2L11 (BCL2 like 11)
- BID (BH3 interacting domain death agonist)
- BIK (BCL2 interacting killer)
- BOK (BCL2 family apoptosis regulator BOK)
- CYRIB (CYFIP related Rac1 interactor B)
- FAM162A (family with sequence similarity 162 member A)
- FXN (frataxin)
- GHITM (growth hormone inducible transmembrane protein)
- GPER1 (G protein-coupled estrogen receptor 1)
- GPX1 (glutathione peroxidase 1)
- GSK3B (glycogen synthase kinase 3 beta)
- GZMK (granzyme K)
- HGF (hepatocyte growth factor)
- HIP1R (huntingtin interacting protein 1 related)
- HUWE1 (HECT, UBA and WWE domain containing E3 ubiquitin protein ligase 1)
- IFI6 (interferon alpha inducible protein 6)
- IGF1 (insulin like growth factor 1)
- LOC106994967 (mpv17-like protein)
- LOC114669858 (creatine kinase U-type, mitochondrial)
- LOC713693 (mpv17-like protein)
- LRRK2 (leucine rich repeat kinase 2)
- MARCHF5 (membrane associated ring-CH-type finger 5)
- MCU (mitochondrial calcium uniporter)
- MFF (mitochondrial fission factor)
- MICU1 (mitochondrial calcium uptake 1)
- MIEF1 (mitochondrial elongation factor 1)
- MLLT11 (MLLT11 transcription factor 7 cofactor)
- MMP9 (matrix metallopeptidase 9)
- MOAP1 (modulator of apoptosis 1)
- MTCH2 (mitochondrial carrier 2)
- MYO19 (myosin XIX)
- NOL3 (nucleolar protein 3)
- OMA1 (OMA1 zinc metallopeptidase)
- PGAM5 (PGAM family member 5, mitochondrial serine/threonine protein phosphatase)
- PLAUR (plasminogen activator, urokinase receptor)
- PLSCR3 (phospholipid scramblase 3)
- PPIF (peptidylprolyl isomerase F)
- PRELID1 (PRELI domain containing 1)
- PSMD10 (proteasome 26S subunit, non-ATPase 10)
- PYCARD (PYD and CARD domain containing)
- RALA (RAS like proto-oncogene A)
- RALBP1 (ralA binding protein 1)
- SLC35F6 (solute carrier family 35 member F6)
- SPIRE1 (spire type actin nucleation factor 1)
- SSBP1 (single stranded DNA binding protein 1)
- STAT2 (signal transducer and activator of transcription 2)
- TFRC (transferrin receptor)
- TMEM102 (transmembrane protein 102)
- TMEM135 (transmembrane protein 135)
- TNFSF10 (TNF superfamily member 10)
- TP53 (tumor protein p53)
- TRIAP1 (TP53 regulated inhibitor of apoptosis 1)
- VAT1 (vesicle amine transport 1)
- YME1L1 (YME1 like 1 ATPase)
- ZNF205 (zinc finger protein 205)
